phagocytic vesicle
Homo sapiens, Harmonizome dataset COMPARTMENTS Text-mining Protein Localization Evidence Scores

A membrane-bounded intracellular vesicle that arises from the ingestion of particulate material by phagocytosis. (Gene Ontology, GO_0045335)

Set type: cellular component
Association: protein-cellular component associations from automated text-mining of biomedical literature
Measurement: association by text-mining

Genes (373):
LAMP1, DECR1, CTSD, ACP3, SLC11A1, MPO, LAMP2, HLA-B, EEA1, TLR2, CORO1A, IRGM, ESX1, FTL, FTH1, MRC1, CARD17P, CD63, MYD88, CD4, PRF1, PIK3C3, ACTA1, SYK, SLC11A2,
RAB5A, RAB34, KRT83, RILP, CTSS, CAT, ATP12A, ATP4A, PI3, GUSB, DNAH8, TNF, LYZ, RAC2, RAC3, RAC1, NLRP3, TF, TFRC, NLRC4, FCGR2A, APOE, TLR4, TIMD4, EPX,
TLR9, HCK, CARD9, LTF, PTBP2, FLOT1, IL1B, AIM2, RAB20, ALB, ATG5, AKT1, CTSL, LPO, CTSB, RHO, M6PR, CDC42, BECN1, SOD2, ITGAM, MYO1B, RAB27A, EDA, MERTK,
VAMP3, TLR7, CD86, RAB5C, ACP2, NIPSNAP3A, HTRA1, VAMP8, ANXA3, CYBA, TLR6, GPR155, TLR1, SLAMF8, CTSG, MORN2, IL31RA, PLD2, RAB7A, NOS2, CANX, CST9, CD68, VTI1B, SYT5,
CALM3, CALM2, CALM1, DUOX2, TMEM176B, STX4, SLC34A1, SLC40A1, SRC, TLR8, CLEC7A, ATG7, STX18, DUOX1, HSPD1, MON1B, DRG1, CFTR, NCF4, BPI, SYT7, CD1B, NT5E, CLPB, SNAP23,
CR1, VAV1, PLA2G1B, PLEK, ATP6V1G1, BCKDHA, RAP2B, ANXA1, TLR3, NAIP, CD1C, NSF, RUBCN, SLC48A1, TTC29, RAB2A, LYPD1, CLC, TG, HLA-E, CAMP, CALCOCO2, CYBB, ANXA4, RAB22A,
VPS33B, PLA2G4A, CD209, CSF2, GBP5, SNX9, DCTN1, G6PC1, FXYD1, INPP5D, DEFA4, KDM5D, SYTL1, PLD4, DEF6, ALPG, ALPL, ALPP, RAB1B, LY75, S100A8, C3, INPP5B, ATG13, IL1A,
KCTD7, VSIG4, CLPP, IL10, OSTC, STX6, ANXA2, RAPGEF3, CTSC, NOD2, CD40, EZR, RAB11A, CD80, FCGR1A, NLRP10, IRF3, ATP11A, S100A9, BIN1, C5, CD276, PTBP1, HVCN1, MYO7A,
RAP1A, ZNF85, EIF4E1B, CCL3, PIP4K2A, CHM, SAR1A, RNF19B, ARF3, CERK, BATF3, CPVL, STING1, IRF8, LY96, FGR, PPP1R12A, LGALS3, GAPVD1, CD1D, PTPN11, SMPD1, AZU1, SLC30A7, SQSTM1,
ARHGDIA, MARCKSL1, NLRP4, CDON, MGAM, METTL13, PLA2G2A, IL4, ECSIT, FN1, PAK1IP1, MYO1E, NINJ1, PLA2G10, MTHFS, APEH, GJB6, PLIN2, WDR83, RASGRP3, MYO1C, RBP3, CLIC3, FAM3C, TIRAP,
PPA2, ELANE, GSN, LIPI, ABR, PTPRD, STX3, RAB9A, VAV3, MREG, DGKB, PTPN12, RAB1A, SGSM3, NLRP6, NBR1, CLEC9A, PDP1, NDUFAB1, FYCO1, RBKS, FCGRT, KTN1, LNPEP, PPARGC1B,
AQR, VIPAS39, NOX1, EPGN, CD83, HLA-DMA, SNX33, IRF1, PTPN3, ATP6V0A1, CEACAM3, DHFR, RBBP9, NCBP1, CAPN7, NRDC, RAB11FIP1, ELMO1, MEFV, STAB1, PIK3R1, MTR, IFI30, BLVRB, ENTPD4,
USF2, B4GALNT2, VAMP1, VARS1, MTO1, REEP5, ABCB1, HPD, AMPH, FANCL, LGMN, EPB41, STOM, HLA-DPB1, C7, XPNPEP1, NEXN, AMPD2, PIGB, ATG9A, PTPN6, TAPBP, KCNB1, TPT1, USP9X,
TP53INP1, BEAN1, DUT, CTSE, KRT9, RAB31, AKAP13, PLOD1, TMPRSS13, DGKD, PKN1, RAB24, PGM1, HAVCR1, GZMH, VAMP2, UTY, SPTLC2, RAB5B, CAST, IDH2, LXN, GNPDA1, MRPS7, MMP12,
PAK1, SNF8, REN, KDELR1, CD1E, TCN1, MIR210, ABCC4, IDE, LARS1, CNTN3, VSX1, RAB21, LAP3, ANXA6, ST8SIA2, PSMB4, SLC17A5, F2R, FSCN1, IL22, CD55, ANTXR2
